Organism: Rattus norvegicus
Source: miEAA, miRWalk GO mature

microRNAs (2):
rno-miR-25-3p, rno-miR-92b-3p

microRNA set: GO0050667 homocysteine metabolic process
